CDKL5
Homo sapiens, Harmonizome dataset Kinase Library Serine Threonine Kinome Atlas

cyclin-dependent kinase-like 5. This gene is a member of Ser/Thr protein kinase family and encodes a phosphorylated protein with protein kinase activity. Mutations in this gene have been associated with X-linked infantile spasm syndrome (ISSX), also known as X-linked West syndrome, and Rett syndrome (RTT). Alternate transcriptional splice variants have been characterized. [provided by RefSeq, Jul 2008] (NCBI Entrez Gene Database, 6792)

Set type: kinase
Association: substrate-kinase associations from high-thorughput phosphoproteomics data
Measurement: protein phosphorylation by PSPA

Genes (100):
MKI67, SYNPO2L, DCBLD1, KIAA1671, MIIP, KHNYN, EPS8L3, EXO1, FGD5, MAPRE2, DNM1, TERT, ATXN2, PROB1, BIRC6, KATNIP, SCAF1, LBR, DOCK4, GFAP, MEF2D, TTN, SLBP, CBARP, UQCRC1,
SRSF2, PALLD, LSM11, SH3BP1, SRP72, SHROOM3, GTF2I, PRRC2A, SUDS3, TGIF1, ACAP1, HIVEP2, CASKIN1, CEP131, BAD, TANC1, TANC2, RC3H1, REXO1, INO80C, ERBIN, FAM178B, PLEKHA4, ZNF777, NFIX,
VPS13D, BCOR, NIPBL, TMED8, HNRNPF, KIAA1328, WDR47, AUTS2, MPLKIP, CEP350, APC, NFATC4, UBTF, MAP7, MAP1S, DNPH1, PPP1R13L, TBKBP1, DPH1, FAT2, SOS1, EMD, UBA6, CARMIL2, ARHGAP23,
SCAF11, METTL14, FBRS, BTBD10, MAST1, MAST2, MAST4, NUMA1, WIZ, SPEN, GPRIN1, MED9, CLASP1, CLASP2, SPTBN1, REV3L, PDGFRB, ARHGEF2, DLG5, TFAM, HMGB1, SETD1A, ASCL2, KIF1C, BRCA1
